Gene list: MYL2
Species: Homo sapiens
Database: Harmonizome dataset MSigDB Cancer Gene Co-expression Modules
Description: myosin, light chain 2, regulatory, cardiac, slow. Thus gene encodes the regulatory light chain associated with cardiac myosin beta (or slow) heavy chain. Ca+ triggers the phosphorylation of regulatory light chain that in turn triggers contraction. Mutations in this gene are associated with mid-left ventricular chamber type hypertrophic cardiomyopathy. [provided by RefSeq, Jul 2008] (NCBI Entrez Gene Database, 4633)
Link: http://www.broadinstitute.org/gsea/msigdb/cards/GNF2_MYL2
Set type: co-expressed gene
Association: gene-gene associations by co-expression of genes across collections of microarray samples
Measurement: gene expression by microarray or RNA-seq

Genes (32):
HRC, MYL3, DES, CSRP3, COX7A1, MB, MYH6, ACTN2, PTP4A3, MYL2, TNNI3, CKMT2, SYNPO2L, NMRK2, POPDC2, TNNT2, RPL3L, MYH7, MYL7, TNNC1, COX6A2, TCAP, SLC25A4, PGAM2, FABP3,
CASQ2, HSPB7, MYOZ2, ACTC1, FLNC, NPPA, MYBPC3
